# Parkinson's disease 17

Organism: Xenopus tropicalis
Source: Alliance of Genome Resources disease annotations
Evidence codes: IEA electronic annotation

A late-onset Parkinson disease that has material basis in heterozygous mutation in the VPS35 gene on chromosome 16q13.

Associated genes (1):
- vps35 (VPS35 retromer complex component): implicated via orthology, IEA based on VPS35 (Hsa), Vps35 (Mmu)

Identifier: DOID:0060897
Synonyms: autosomal dominant Parkinson disease 17; PARK17; Parkinson disease 17; VPS35-RELATED CONDITION
Parent terms: is a autosomal dominant disease; is a late onset Parkinson's disease
